axonal spine
Homo sapiens, Gene Ontology annotations

A spine that originates from the axon, usually from the initial segment.

Identifier: GO:0044308
Synonyms: axon spine
Parent terms: is a neuron spine; part of axon
Aspect: cellular component
Evidence codes: IEA electronic annotation

Genes annotated directly (1):
- EEA1 (early endosome antigen 1): located in, IEA
